Organism: Saccharomyces cerevisiae S288C
Source: Gene Ontology annotations
Aspect: biological process
Evidence codes: IBA biological aspect of ancestor; IEA electronic annotation; IMP mutant phenotype

Genes annotated directly (1):
- ALA1 (alanine--tRNA ligase): involved in, IMP PMID:7761427; IEA; IBA

GO term: alanyl-tRNA aminoacylation
The process of coupling alanine to alanyl-tRNA, catalyzed by alanyl-tRNA synthetase. The alanyl-tRNA synthetase is a class-II synthetases. The activated amino acid is transferred to the 3'-OH group of an alanine accetping tRNA.
Identifier: GO:0006419
Parent terms: is a tRNA aminoacylation for protein translation
Child terms with annotated genes: mitochondrial alanyl-tRNA aminoacylation (1)
